# Cleft Palate

Organism: Homo sapiens
Source: Harmonizome dataset CTD Gene-Disease Associations
Set type: disease
Association: gene-disease associations by manual literature curation
Measurement: association by literature curation

An orofacial cleft characterized by a fissure of the soft and/or hard palate, due to faulty fusion of the two plates of the skull that form the hard palate. (Human Disease Ontology, DOID_674)

Genes (1042):
PTCH1, RYK, TYMS, TP63, KIF7, RARG, PDGFRA, FZD4, FGF10, NOS3, DLG1, CASK, SLC19A1, FGF9, FGF8, FGF7, FGF3, FGF2, COL2A1, BHMT2, MTHFS, FGFR2, FGFR3, FGFR1, TGFB1,
TGFB2, TGFB3, MNT, IRF6, MSX1, SUMO1, SIM2, CBFB, EGF, MYC, CHUK, BNC2, SPRY2, SATB2, MTR, IFNG, VEGFA, GPX2, IL4, NR1I2, RELA, MSMO1, IL2, CYP2B6, IDI1,
HSPA8, NR3C1, ABCC3, AR, BDNF, ITGA1, ALDH1A1, GSR, ABCG2, CYP26A1, POR, FADS2, IGFBP3, NFKB1, NRP1, NOS2, TKT, GFRA1, HMGCS1, GJA1, EGR2, ZBTB16, CREB1, GSTM1, IL1B,
JUN, CYP3A4, FOS, FAS, GLUL, FOXA2, TNFRSF11B, TNF, CAT, CXCL10, NQO1, IGF1, BAX, IL6, EPHX1, EDNRB, INSIG1, ALCAM, CYP1A1, FN1, COL1A1, MAFB, UGT2B17, CYP51A1, ABCB1,
RPSA, CDKN1A, CYP2E1, GSTM3, CCND1, PCNA, BMP4, TPM1, FDFT1, CCL2, HMOX1, SOD2, EGR1, PPARGC1A, G6PC1, MAPK1, TAT, TP53, DUSP5, PPARG, SOX17, TUBA4A, GATA3, S100A8, GADD45A,
CDKN1B, SHH, GSTP1, CCNG1, LDLR, CYP26B1, CIDEA, UNG, EGFR, KRT8, TEK, CPD, NUCLEOLIN, CYP3A5, NTRK2, COX6A1, MYO6, NFE2L2, AKR7A3, CCN2, FOXO1, APOA4, MAPK8, WNT5A, HIF1A,
LCN2, IGFBP1, TFRC, RORA, PTGS2, F2R, PPP3CA, ID2, TAGLN, ALAS1, CDC34, UBE2S, PMAIP1, DHRS3, SCARB1, SOAT1, ODC1, DDIT4, MYCN, DUSP1, MDM2, SPP1, CTSD, NCOR1, IGFBP5,
PBX1, CES2, ASS1, MAGED1, DDIT3, CYP1A2, HSD11B1, ABCC4, GBX2, SHMT1, PSMA5, GRIN1, SLC22A7, ICAM1, CMTM6, MT1A, DKK1, GSTA2, CYP2C18, NR1I3, HMGCR, PER2, ECH1, MARCKS, VCAM1,
BCL2, GSTM2, SRSF11, DNAJB5, COX7A2, RBBP4, CFLAR, CRP, RRM2, CPS1, EIF4EBP2, CRABP2, PSMA4, GHR, JUNB, CYP1B1, CD36, GPX3, CYP2C9, IGFBP2, ENAH, H2AX, ESR1, EBP, GEM,
GPX1, CYP2C19, CKB, CAMK2G, TLR4, NFIA, HES1, CREM, GAD1, POMC, PLIN2, CASP3, PXMP2, IL1A, MMP13, GRIA3, F3, PMVK, GABRB3, LSS, SLC10A1, CEBPB, ANKRD10, ATF5, ATF4,
HSPE1, HSP90AB1, CDKN1C, CPT1A, UGT1A6, MAPK3, INHBA, C3, TANK, EGR3, VCL, GSTM4, PLA2G12A, TFDP2, SYP, POU5F1, TGIF1, PPARA, CDH1, SMO, FGL1, NFYB, PDGFC, GSTA1, HSPB1,
PRPF18, ITGA5, NT5E, CYP2C8, COL1A2, PER1, FOLR1, SLC2A2, DAPK3, PDCD5, SLC19A2, CXCL12, PDK4, GFRA3, IMPDH2, FKBP4, PDGFA, CREBBP, FBP2, DLC1, CXCL8, STYX, PIK3R1, SDS, ST13,
HBEGF, EFNA1, UGCG, RPA2, ZEB2, TGFBR2, ZNF207, MAP2, ARG1, ABCC2, GCLM, CD40, TXNRD1, HSPD1, KDR, KLF5, RXRG, RASGRP2, PBX3, SPRR1B, RO60, CALM2, DCT, IFITM3, ARHGDIB,
ABCA1, ITGB1, UGDH, STAT5B, PIK3R3, ABCC5, HAL, CSF2, RARA, RHOA, THBS1, GGCX, ARNT, LAMB1, GLDC, RAMP2, RAD23B, DUSP6, FOLR2, HS6ST2, PRICKLE2, PANK3, UGT1A1, GADD45B, TGFBR1,
GCLC, BCL2L11, EEF1A1, PHGDH, GSTO1, RBP1, MKI67, SLC2A1, ASNS, LOXL2, ECHDC1, ERN1, IER3, DNMT1, CX3CL1, CDKN2C, PEX11A, PNRC1, TPD52, IGF2, ABCC1, GAP43, NR3C2, CCND3, AKT1,
ZIC1, CHKA, IER5, PLAT, PTEN, IL5, AFP, FABP5, GAD2, PLSCR1, SRD5A1, MGLL, KAT6B, SLC48A1, MAP1B, ACKR3, CYP7B1, VLDLR, ME1, ANXA3, CCNG2, XDH, VIM, MAOA, PSMA1,
NR2F1, ENHO, KLF9, CDC25B, CYP19A1, GUCY1B1, SRM, CNR1, IL10, S100A4, EIF4G3, CUL4A, SGK1, EPHA2, ACTG2, PCK1, NEFH, ENPP2, SMPD3, FABP2, HHEX, APCS, HMGB2, TIMP1, XBP1,
NDUFA13, TENM3, TNFRSF14, SGCE, PLTP, ADH4, ATF2, CTSB, HGF, ADAM17, TGM1, S100P, SH3GLB1, STK38, GPM6B, IFRD1, NOX4, DNAJB9, NR1H3, ITPR1, BMAL1, FGA, DHCR7, EPHA4, NIPBL,
ITGA2, MFGE8, FDPS, ACADM, HSPA1A, CD44, PSMD11, NPAS2, EFEMP2, IGF1R, COL6A1, PAX6, HNRNPA2B1, PGK1, UCP2, MMP2, MBP, RHOB, ARPP19, DDX6, LHB, BCAT1, COL6A3, HOXC4, PLOD2,
ITPKA, PLPP2, SOCS1, LIFR, AKR1C3, HSD3B1, SLC2A3, NFIB, FLT1, CCNE2, SLC16A1, CYP3A7, ADAM19, STBD1, CAP2, ADAMTS9, KLF13, HSP90AA1, FOSB, MAT2A, BID, CTH, HLA-F, IRGM, HOXB4,
SLC35A3, CRABP1, ABCA5, TSHZ1, CD93, CASP1, MMP9, HSPA4L, BLVRB, DUT, LPIN1, SQLE, DHFR, IL13, SLK, F12, CRYM, CLTB, C1QB, SLC3A2, RB1, LOX, GADD45G, ZEB1, TJP1,
CASP8, ATOH8, HHIP, PSMA7, RARB, FNDC3B, S100A9, CYP39A1, MIF, MTHFD2, SLC27A2, MCM7, NR4A1, LRRC75A, PROS1, NRIP1, NREP, SPTBN1, JUND, GATA6, RRBP1, LAMA2, KPNA2, FBXL3, IL12B,
FUBP1, ILF3, SON, MVD, ACAT2, ATF3, EIF5, APP, PDGFB, CALR, RGS4, F10, GLRX, PSMB7, COX6A2, CD52, GLB1, PTPRG, BNIP3, CHAC1, MYB, SLC1A3, RGS2, PLA2G4A, TNFAIP3,
TUT4, NELFA, SERPINE1, HDGFL3, GRINA, CNTF, KCNK1, ATP5F1D, LMO7, PTPRO, EFNB1, GPAM, PTGDS, DGAT2, PRKCA, PRKCB, CASP9, GAL, PDIA4, GSTT1, STAT3, RECK, VAT1, APAF1, CDC20,
GRIA1, OTX1, ZNF503, YIF1A, HECTD2, PTPRB, ANKHD1, EPHX2, RAN, EMP1, BNIP3L, HERPUD1, HDAC3, RAPGEF4, DDR1, TCF7L2, FNBP1, KRT18, CYBA, ID3, BCL2L1, CYBB, TGFA, GLI2, RPS3,
PSMB6, GNE, TM7SF2, TFAP2A, SP3, DICER1, TGFBR3, FCGR2A, CDKN2A, ISLR, MDFIC, SIN3A, ACACA, APOB, TERT, ACAA2, FABP1, DNMT3B, CBS, LRAT, RAB14, DSP, DSC2, GNA13, GPRC5A,
NET1, MEF2A, MAP2K2, ABCG1, SERPINC1, PLPP3, SLC20A1, AHR, GH1, GAPDH, ACAA1, BHMT, TGFBI, BCOR, RND2, CRH, RAB2A, THRAP3, ACOT1, RBM47, FMN2, SEMA3E, ANGPTL4, CCN1, LDHB,
SOCS2, MPO, CHPT1, APOE, SRXN1, NFIL3, GSK3B, CTNNB1, STAT1, DENND2D, PKLR, FBN2, NDUFA9, ENPEP, MYH9, CLU, BUB1, COL3A1, H19, RPS27L, SCNN1A, BAG3, UCHL1, CD38, HSPA1B,
BRCA1, MTMR7, HLA-G, ERO1B, CHDH, DCN, JAK1, AGT, COL12A1, KPNB1, SPON1, FST, EIF4EBP1, HSP90B1, PSMD12, ENTPD5, LAMC1, ZBTB20, F8, PIM1, XIAP, RHOJ, CABYR, HOXA1, PSMD1,
NCF1, DST, AXIN2, NOCT, RAMP1, DNM3OS, NUPR1, IHH, TUBB2B, PSMB2, CDKN3, STAR, CXCR4, CDX2, ULK2, GNG4, HSF2, ABTB3, HSF1, ACLY, PPIF, DYNLL1, PSMC2, PRMT1, IFITM1,
ANGPT2, NSDHL, FMO2, ERBB2, E2F1, NEFL, H1-0, PA2G4, PTGIS, SLC7A2, PDE4DIP, MPC2, SH3YL1, PCMTD1, NTN4, UNC13B, NETO2, CUL5, RCSD1, FASN, MNX1, BTG2, HSD3B2, HNF4A, LPL,
TNFSF10, GRB10, TRAF2, ELF3, USP2, KLF4, GSN, ACTB, SNCB, NDUFA1, ERCC1, AHCTF1, DCAF8, POU3F1, PDXK, METRN, PRSS8, IL13RA1, DDX39B, CELSR1, TOB1, SLC16A6, PSMC4, ASF1B, AKR1D1,
C1QTNF4, ALB, CAV1, CD14, PSMB3, EEF1G, PRKAA2, HSPA5, LUM, FBLN1, MGP, OCLN, CCNB1, CLPX, LONRF3, PSMD13, PXMP4, RDH10, SLC35B1, ACIN1, SEPTIN9, ISOC1, CITED2, IGF2R, CLIC4,
COL5A2, CCNE1, GRIA2, POLA1, WIPI1, TNFRSF19, ADORA2B, CRYBA2, TIMP2, CYP17A1, MMP3, KRT5, RPS6KA3, HPGD, MCM6, PTGS1, CYP4A11, BCL2L13, FZD8, GFI1, FABP6, ANAPC5, TLE5, TOMM70, SQSTM1,
RERG, DVL1, GRIN2A, EIF2AK3, LPAR1, PSMB4, SMOX, EFNB2, AIFM1, PSAP, TMSB10, TNFSF9, SERPINF1, TNFRSF10B, POSTN, AKR1C1, NEBL, ADCY2, MUC4, CD37, EFNA3, PLEKHA5, ALDH2, SCD5, ADH1A,
DUSP10, CP, SLC25A4, ADIRF, CIAO1, PNMA2, NRG1, PRLR, PRTN3, NHERF1, INTS6, MED13L, CD47, SLC32A1, CLK4, NAP1L1, GRIK5, ITIH5, CTPS2, NOL3, FA2H, PLAU, GFAP, AQP3, NR4A2,
FKBP5, RFC3, NR2F2, CXCL14, RUNX1, CTSL, EOMES, HSPB7, MLLT3, MPDZ, SPRY1, TMEM163, FOXN3, OGFRL1, REV1, CAPZB, WNT5B, RBM5, MN1, TLE1, IL24, AP1S2, ALDH1A3, MUC1, MYBL2,
FOXO3, PSMB5, ACOT2, RNASE4, BCAP31, ARHGDIA, EPYC, ZKSCAN3, MAPK14, RNF150, LINGO2, GRIK2, TCF7, RCN2, SRI, SEMA3B, ZMIZ1, SCLY, MBD2, SEPHS1, PHLDA3, PHLDA2, LIG1, PRDX2, IRF1,
NR0B2, NR1D2, MDH1, BIK, VASP, FLRT2, RXRA, USP9X, KIF3A, KPNA4, FGF12, NPTX2, BACH2, NDST1, HAO1, ARHGAP26, SPARC, SOD1, PPP1R3C, EGLN3, UPP1, REL, ECI1, LEF1, ATP2B1,
PVT1, PPARD, ITGA8, TRIM31, POLR1B, COL14A1, GLRB, TUBA8, CDO1, PIK3R5, EZH2, KCNB1, RBM14, ACSL4, ELOVL1, LGALS3, PDGFRB, DNAJC3, DUSP4, PITX2, SYNGR1, BCAT2, MATR3, LRBA, RHOBTB3,
HSPA9, TAF9B, GPX7, EFHD2, LPP, TIMM17A, SRC, CKM, MEF2C, AKAP12, EDN1, TAP1, FGF1, ETS1, BRAF, MAFF, NES, ACSL3, NR6A1, PSMD8, SCN1A, MAP7, CTBP2, F11, ARHGEF2,
MGAT2, TCF12, MYO1E, FBXO9, PAX3, CCL5, COLEC12, ACOT4, GAS2, LAMA4, ARL4C, NCALD, SOCS7, CWF19L2, TNFSF11, LDHA, FSHB

Link: http://ctdbase.org/detail.go?type=disease&acc=MESH:D002972
